Zidovudine triphosphate
Homo sapiens, DSigDB

Evidence: approved drug, PubChem bioassay activity

Targets (2):
- POLA1 (DNA polymerase alpha 1, catalytic subunit): IC50 13.4 uM
- POLD1 (DNA polymerase delta 1, catalytic subunit): IC50 2.3 uM
